PMC4721605 F2
Homo sapiens, Enrichr library PFOCR Pathways 2023

Study: PMC4721605
Set type: genes read from a pathway figure of a published paper
Resource: https://pfocr.wikipathways.org/

Genes (10):
TSC2, TSC1, PDK1, PARN, CPE, PAIP2, PTEN, ATF4, RHEB, IGF1
